cardiac cell development (GO:0055006)
Danio rerio, FishEnrichr library GO Biological Process 2018

Set type: genes annotated to a Gene Ontology biological process

Genes (12):
- asb2b (ankyrin repeat and SOCS box containing 2b)
- fbn3 (fibrillin 3)
- gsk3ab (glycogen synthase kinase 3 alpha b)
- ilk (integrin linked kinase)
- itgb1b (integrin subunit beta 1b)
- klf2a (KLF transcription factor 2a)
- lrrc10 (leucine rich repeat containing 10)
- mat2aa (methionine adenosyltransferase 2Aa)
- mef2ca (myocyte enhancer factor 2ca)
- mef2cb (myocyte enhancer factor 2cb)
- ogg1 (8-oxoguanine DNA glycosylase)
- tln1 (talin 1)
